# Alopecia mental retardation syndrome 2

Organism: Homo sapiens
Source: Enrichr library Rare Diseases AutoRIF ARCHS4 Predictions
Set type: genes associated with a disease
Resource: https://amp.pharm.mssm.edu/geneshot/

Genes (200):
DUOXA1 CAMSAP2 LORICRIN SPRR1B KLF5 BPIFC KRT10 FMNL2 PREPL DSC3 KIF1A KCNA2 AHNAK2 ABCA12 GSDMA ENC1 SERPINB5 ASPRV1 IL20RB SDC1 SERPINB13 CPEB2 CLASP1 PGLYRP3 AQP3
CTC-518B2.8 LY6G6C NFASC ANXA8L1 PLA2G4F TGM1 SFN PRNP GSK3B POF1B GJB4 CALML3 NCS1 CLDN1 CLIP1 PPP2R2C LGALS7 DOCK3 FOXN1 EXOC6B SPAG9 MTCL2 RP1-20N18.10 EPB41L1 FAM168A
YWHAG WDFY3 KRT16 SPRR2G PLEKHG5 KRT6A DMKN PSAPL1 ATP9A APP SACK1B GJB5 RAB6A MAP2 ATRN ANK2 KPRP RIMS3 MAPKBP1 KRT2 LCE6A SH3PXD2A PITPNM3 TNS4 CLCA2
PGLYRP4 SACK1G CASP14 NMNAT2 KRT5 CLASP2 SNAP91 SLC1A2 PKP1 GLTP DAB2IP KLK5 DIP2B KRT1 IL36RN DST PERP LGALS7B GJB3 KLK7 SERPINA12 KIF5A ALOX12B SBSN KRTDAP
ARHGAP21 LCE2B CWH43 S100A7A GJB6 NAPB SPTBN2 IRF6 FAT2 BCL2L2 CALML5 CAPNS2 SPRR2E SASH1 JUP KPLCE KRT77 NECTIN1 KIF1B NCAM1 MYO5A COL17A1 SPTAN1 DYNC1LI2 NLGN2
LCE2A CLSTN3 LONRF2 FLG CERS3 DLG4 GABBR1 KRT6C CDHR1 SCEL LCE1C TP63 IVL NCCRP1 LCE2C ALOXE3 WFDC12 AFF4 KRT6B LCE1E STXBP1 CELSR2 KIF3C IL37 PPL
WFDC5 ADGRF4 KRT14 BMPR2 ARHGEF4 GRHL3 PLA2G4E CDSN DSC1 NECTIN4 SYT11 GJB2 SERPINB12 AGAP1 LY6D TRIM29 SACK1C DLG2 LYPD3 CLCN3 IFFO2 SPINK5 ZNF750 GNAO1 DSP
LCE2D HECTD4 AADACL2 RAB6B SEPTIN3 SREBF2 S100A7 DCLK1 DSG3 LCE1F DSC2 ATP6V0A1 BSN A2ML1 LCE1A DSG1 FLG2 KRT75 LCE1B TMOD2 PNLIPRP3 KRT17 DNAJC6 HR PLCH2
